RHO (Homo sapiens): relations recorded in curated interaction databases

RHO interacts with ARR3 (BioGRID/HPRD) [PMID 9852134]; ARRB2 (BioGRID) [PMID 9852134]; CD79A (IntAct/BioGRID) [PMID 32296183]; DERL1 (BioGRID) [PMID 17453418]; DNAJB2 (BioGRID) [PMID 12754272]; EDEM1 (BioGRID) [PMID 19934218]; EEA1 (IntAct) [PMID 17693260]; GNGT1 (HPRD) [PMID 10636894]; GRK1 (BioGRID/HPRD) [PMID 8617805, 11498053]; GRK2 (BioGRID/HPRD) [PMID 10722682]; GRK5 (BioGRID/HPRD) [PMID 8144599, 8288567]; GRK6 (HPRD) [PMID 8366096]; HSPA4 (BioGRID) [PMID 12754272]; PPP2CA (HPRD) [PMID 8617805]; PRKCA (HPRD) [PMID 11498053]; SAG (BioGRID/HPRD) [PMID 1917988]; ZFYVE9 (IntAct) [PMID 17693260].